# Infantile Diarrhea

Organism: Homo sapiens
Source: Rat Genome Database disease ontology annotations
Evidence codes: IAGP association of genotype and phenotype

DIARRHEA occurring in infants from newborn to 24-months old.

Genes annotated directly (1):
- FUT2 (fucosyltransferase 2 (H blood group)): IAGP PMID:30376117

Further genes annotated to more specific terms (52):
- MASP2 (MBL associated serine protease 2)
- AGK (acylglycerol kinase)
- CD3G (CD3 gamma subunit of T-cell receptor complex)
- SAMD9 (sterile alpha motif domain containing 9)
- LRBA (LPS responsive beige-like anchor protein)
- ARX (aristaless related homeobox)
- SLC7A7 (solute carrier family 7 member 7)
- ABCG5 (ATP binding cassette subfamily G member 5)
- TMEM208 (transmembrane protein 208)
- MBOAT7 (membrane bound acylglycerophosphatidylinositol O-acyltransferase MBOAT7)
- MEFV (MEFV innate immunity regulator, pyrin)
- MTOR (mechanistic target of rapamycin kinase)
- MYH7 (myosin heavy chain 7)
- GATA2 (GATA binding protein 2)
- SBDS (SBDS ribosome maturation factor)
- SRCAP (Snf2 related CREBBP activator protein)
- SLC26A3 (solute carrier family 26 member 3)
- SLC5A1 (solute carrier family 5 member 1)
- GATAD2B (GATA zinc finger domain containing 2B)
- PERCC1 (proline and glutamate rich with coiled coil 1)
- ARID2 (AT-rich interaction domain 2)
- IL2RA (interleukin 2 receptor subunit alpha)
- TERT (telomerase reverse transcriptase)
- BPTF (bromodomain PHD finger transcription factor)
- MEN1 (menin 1)
- EP300 (EP300 lysine acetyltransferase)
- CTLA4 (cytotoxic T-lymphocyte associated protein 4)
- AIRE (autoimmune regulator)
- RNU6ATAC (RNA, U6atac small nuclear)
- POLE (DNA polymerase epsilon, catalytic subunit)
- MSH2 (mutS homolog 2)
- ACSL5 (acyl-CoA synthetase long chain family member 5)
- SKIC2 (SKI2 subunit of superkiller complex)
- WNT2B (Wnt family member 2B)
- DGAT1 (diacylglycerol O-acyltransferase 1)
- SKIC3 (SKI3 subunit of superkiller complex)
- COG4 (component of oligomeric golgi complex 4)
- ZNFX1 (zinc finger NFX1-type containing 1)
- CTCF (CCCTC-binding factor)
- LDLR (low density lipoprotein receptor)
- TNFRSF13B (TNF receptor superfamily member 13B)
- DMD (dystrophin)
- SLC37A4 (solute carrier family 37 member 4)
- ANO1 (anoctamin 1)
- ACADS (acyl-CoA dehydrogenase short chain)
- LCT (lactase)
- AP1S1 (adaptor related protein complex 1 subunit sigma 1)
- EPCAM (epithelial cell adhesion molecule)
- TPM1 (tropomyosin 1)
- TTC7A (tetratricopeptide repeat domain 7A)
- ABCB4 (ATP binding cassette subfamily B member 4)
- ATP7A (ATPase copper transporting alpha)

Identifier: DOID:9007847
Synonyms: infantile diarrheas
Parent terms: is a diarrhea
Child terms with annotated genes: congenital diarrhea 5 with tufting enteropathy (2); congenital diarrhea 7 with exudative enteropathy (1); trichohepatoenteric syndrome (3); Diarrhea 9 (46); Diarrhea 11 (1); Diarrhea 13 (1)
